Organism: Mus musculus
Source: Gene Ontology annotations
Aspect: biological process
Evidence codes: IBA biological aspect of ancestor; IEA electronic annotation; IMP mutant phenotype; ISO sequence orthology; ISS sequence or structural similarity

Genes annotated directly (3):
- Ctns (cystinosis, nephropathic): involved in, ISS; IEA; ISO
- Mfsd12 (major facilitator superfamily domain containing 12): involved in, IMP PMID:33208952; IBA; IEA; ISO
- Slc7a11 (solute carrier family 7 (cationic amino acid transporter, y+ system), member 11): acts upstream of or within, IMP PMID:16037214

Further genes annotated to more specific terms (15):
- Gipc1 (GIPC PDZ domain containing family, member 1)
- Opn3 (opsin 3)
- Cdh3 (cadherin 3)
- Zeb2 (zinc finger E-box binding homeobox 2)
- Rab38 (RAB38, member RAS oncogene family)
- Pomc (pro-opiomelanocortin-alpha)
- Wnt5a (WNT family member 5A)
- Tyrp1 (tyrosinase-related protein 1)
- Atp7a (ATPase, copper transporting, alpha polypeptide)
- Mc1r (melanocortin 1 receptor)
- Slc24a5 (solute carrier family 24, member 5)
- Appl1 (adaptor protein, phosphotyrosine interaction, PH domain and leucine zipper containing 1)
- a (nonagouti)
- Rapgef2 (Rap guanine nucleotide exchange factor (GEF) 2)
- Pmel (premelanosome protein)

GO term: regulation of melanin biosynthetic process
Any process that alters the frequency, rate or extent of the chemical reactions and pathways resulting in the formation of melanin.
Identifier: GO:0048021
Synonyms: regulation of melanin anabolism; regulation of melanin biosynthesis; regulation of melanin formation; regulation of melanin synthesis
Parent terms: is a regulation of secondary metabolite biosynthetic process
Regulates: regulates melanin biosynthetic process
Child terms with annotated genes: negative regulation of melanin biosynthetic process (6); positive regulation of melanin biosynthetic process (12)
